# YKL077W

Organism: Saccharomyces cerevisiae
Source: YeastEnrichr library PPI Hubs BioGRID 2018
Set type: interaction partners of the named gene

Genes (143):
ADE5 ADP1 AIM2 ANP1 ARF1 ATP1 BFR1 CCC1 CDC1 CDC48 CDC50 CHO2 CHS1 COP1 CUE5 CYS4 DBF2 DDI1 DHH1 DPM1 DRS2 EMP70 EPS1 ERG1 ERG4
ERJ5 ERP1 ERP2 ERV1 EXP1 FKS1 GCN1 GDA1 GET2 GIN4 GLO2 GOS1 GRS1 GSF2 HLJ1 HOC1 HRD3 KEX1 KRE2 KRE6 KTR1 KTR3 LYS20 MNN1 MNN10
MNN11 MNN2 MNN5 MNN9 MTC1 NAN1 NCP1 NEO1 NOP13 NUG1 OCH1 OLE1 PAB1 PHO8 PHO84 PHO90 PHO91 PMR1 PMT1 PMT2 PMT4 POR1 PSA1 PSE1 PTH2
PTM1 RLP24 RPL23A RPL24A RPL37A RPL37B RPL39 RPL42A RPL43A RPS23A RPS24A RPS30A RPS31 RPT5 RTN1 SAC1 SBH2 SCS2 SEC17 SEC21 SEC4 SEC53 SEC61 SEC62 SEC63
SEC66 SLC1 SNC2 SND3 SPE1 SPF1 SRS2 SSA1 SSA2 SSA4 SSB1 SSM4 STT3 STV1 SYN8 TCP1 TEF2 TIF5 TLG1 TLG2 TMN3 UBP13 UBX2 UTP10 VAN1
VMA2 VMA6 VMA9 VNX1 VPH1 VTC2 VTC3 VTC4 VTC5 VTI1 WBP1 YCF1 YCK1 YCR087C-A YHM2 YIP4 YKL063C ZRC1
